Gene list: hsa-miR-4755-3p
Species: Homo sapiens
Database: Harmonizome dataset TargetScan Predicted Conserved microRNA Targets
Link: http://www.targetscan.org/cgi-bin/targetscan/vert_70/targetscan.cgi?mirg=hsa-miR-4755-3p
Set type: microRNA
Association: target gene-microRNA associations predicted using conserved miRNA seed sequences
Measurement: association by computational motif search

Genes (386):
THRA, DIXDC1, SIRPA, IGSF1, FAM168B, PPP1R18, NFX1, HIF1AN, GRIA4, AP3B1, CAPRIN1, CDH22, TMEM74, DDN, RBBP6, NCALD, SLC26A9, JPH2, MALL, ATP11C, TEX261, ARHGEF10L, TUBB, PRMT2, PTK7,
TMEM92, CLSPN, USP34, DUSP18, PNKD, ATXN7L3, ADAM11, ATXN7L3B, CCKBR, SYT15, CCDC24, MYOM3, URGCP, TYRO3, LCK, CPNE9, VMAC, SETDB2, STK16, TMPPE, FOXO3, EPDR1, ELMO2, MBD2, CCL22,
FAAP20, LRRN2, NEURL1B, SH3BGRL3, SLC35E4, NICN1, TXNRD1, SAPCD2, LHX1, PCDH9, CFAP263, ATG16L2, TULP1, VPS25, PGLYRP4, ANKRD52, SETD5, EPHA8, IRF1, CDH1, CMPK1, MICAL3, H2BC21, SLC17A5, LDOC1,
CAMK2N2, RSPO3, EIF1, FUT4, ALG9, ICAM1, HIF1A, ZKSCAN1, TTC9, CD99L2, FAM219A, UNC119B, TMIE, STK4, TMEM63C, DIO3, SMARCC1, LRP4, NPAS3, GABRG2, MMP2, NXPH4, COL5A2, POM121C, CHID1,
RORC, CSMD1, TSLIG3A, POM121, RBFOX2, RXRA, GRIPAP1, PIGR, EZH1, C1orf116, SCARA5, KIF21B, ORC2, TPPP, LZTS3, CSDC2, RBM15B, TESK1, GLYR1, TCEANC2, CD2BP2, PLEKHG6, OTUD7B, SLC41A1, ACOXL,
PPP1R27, BPNT2, LRP10, HCN4, ZNRF1, ZSCAN22, ATP1A2, SLC48A1, RASL11B, SYT2, QTMAN, PRKAB1, PRSS23, MAP1LC3A, SHISA9, WFDC2, SLC6A13, NCDN, FAM110B, SAMD12, DYRK2, AP2S1, PAK2, TENT4A, RCC1,
GRAMD2A, NLGN2, LOC100130705, UNC13D, ARRDC1, TIMM22, AKAP6, TPM3, FOXO4, CALM1, POLR1D, ESYT1, PHF8, ZBTB47, GALNT4, POC1B-GALNT4, MYPOP, GRAPL, RARB, CDIPT, PC, ATG9A, TCF12, NUMBL, CRYGD,
ADCY5, KAT2A, RETREG3, CAMKV, USB1, PPARA, PAX6, PEAR1, CYB5R3, TRAF1, LTB4R, EPM2AIP1, CNNM1, PIP4P1, CDIP1, CHRM1, WDCP, TMEM154, SEC14L2, ACVRL1, HOXC6, SP6, ELAVL3, CCBE1, CIITA,
LAMC3, GRK2, SNX27, TXLNA, RIMS4, LIMD2, DCP2, EFCAB14, AQP6, SOCS7, CDIN1, RAB4B, TRPM2, PAK6, TMEM233, CDK5, SLC7A14, UBE2L3, GATAD2A, ACTN4, ZMPSTE24, AP1G1, LTBP3, ZNF787, MBD1,
RAB15, SRRM4, FZD8, LDB1, NRAS, ARL3, RAPGEF2, NCKAP5L, DDHD2, CSNK2A1, GRIA2, SH3TC2, ZAR1L, PDGFRB, A1CF, TUB, AFF2, BCDIN3D, PHLDA3, KSR2, BTBD9, SLC25A1, CC2D1A, ONECUT2, BBC3,
MAPRE3, SNRNP25, TRIM68, PDE5A, NPTXR, HEATR1, RAB11FIP5, SYNPO2, H3-3B, PXN, VCPIP1, ARHGAP44, PDK2, MACROD1, TJAP1, FAM163A, CSNK1G1, MEF2D, NOVA1, MFN1, RAPGEFL1, CACNG7, TM9SF4, TMC5, TCF4,
CDS2, CYBRD1, GATC, MAPKAPK3, PACS1, AGFG2, HAP1, ZC3H7B, CPEB1, CRISPLD1, ZFYVE1, TMEM151B, SCNN1A, PLEKHA6, FOXK2, ASIC4, KCNB1, CPLX2, B3GALT4, CLIP2, RBM4, TAP2, ARHGDIA, GRIN1, SMG5,
BCL2L1, IGF2BP1, OXSR1, LIN52, RAB36, ELFN2, PHKG2, BCR, ANKRD34C, ZNF324, CYGB, POMT2, STX1B, ARRB1, SSH1, TAF5L, TTC31, LINC03040, ORAI2, SPOCK2, NR5A1, SEMA3F, TMEM164, PPM1F, RASL10B,
AFF4, PPP1R16B, DHDDS, SLC38A7, CHAD, IKZF2, DAAM2, CBARP, YPEL3, ZNF592, GPD1, TENM4, SLC25A4, SAP30L, RNF4, PRR3, AP3M1, SYNPO, ATP7B, GGA2, LRRC2, PHF19, DNAAF9, MOB1B, ZNF324B,
SYT7, WDTC1, ZDHHC3, CLDN19, SH3PXD2A, CACFD1, BMF, CREBRF, MBNL1, TADA2B, NPTX1, NALF2, KIF1B, RIMS3, RECQL5, PHF24, AKT2, SLC43A2, SARM1, SPIN1, WASF2, MTF1, TRIM67, TMEM127, VASH1,
VPS53, NTN1, NDOR1, CSRNP3, MYO1D, AAK1, TRAM2, DUSP16, SNPH, DLG2, NXPH3
